# PD129732

Organism: Homo sapiens
Source: Probes & Drugs

Targets (9):
- ALK (ALK receptor tyrosine kinase): biochemical pActivity 5.6
- CDK2 (cyclin dependent kinase 2): biochemical pActivity 6.53
- AURKA (aurora kinase A): biochemical pActivity 7.92
- CDK9 (cyclin dependent kinase 9): biochemical pActivity 6.35
- CDK7 (cyclin dependent kinase 7): biochemical pActivity 5.97
- CDK1 (cyclin dependent kinase 1): biochemical pActivity 6.07
- AURKB (aurora kinase B): biochemical pActivity 8.01
- CDK4 (cyclin dependent kinase 4): biochemical pActivity 7.66
- WEE1 (WEE1 G2 checkpoint kinase): biochemical pActivity 6.7
